# RecQ helicase-Topo III complex

Organism: Homo sapiens
Source: Enrichr library Jensen COMPARTMENTS
Set type: proteins located in a subcellular compartment
Resource: http://compartments.jensenlab.org/

Genes (30):
- ATR (ATR checkpoint kinase)
- ATRX (ATRX chromatin remodeler)
- DNA2 (DNA replication helicase/nuclease 2)
- EME1 (essential meiotic structure-specific endonuclease 1)
- EXO1 (exonuclease 1)
- GEN1 (GEN1 structure-specific endonuclease)
- IARS1 (isoleucyl-tRNA synthetase 1)
- MLH1 (mutL homolog 1)
- MLH3 (mutL homolog 3)
- MSH4 (mutS homolog 4)
- MSH5 (mutS homolog 5)
- MUS81 (MUS81 structure-specific endonuclease subunit)
- NBN (nibrin)
- PIF1 (PIF1 5'-to-3' DNA helicase)
- PMS1 (PMS1 homolog 1, mismatch repair system component)
- RAD51 (RAD51 recombinase)
- RAD52 (RAD52 DNA repair protein)
- RAD54B (RAD54 homolog B)
- RBBP8 (RB binding protein 8, endonuclease)
- RECQL5 (RecQ like helicase 5)
- RMI1 (RecQ mediated genome instability 1)
- SLX1A (structure-specific endonuclease subunit SLX1A)
- SLX1B (structure-specific endonuclease subunit SLX1B)
- SMARCA2 (SWI/SNF related BAF chromatin remodeling complex subunit ATPase 2)
- SMARCAD1 (SNF2 related chromatin remodeling ATPase with DExD box 1)
- SMC5 (structural maintenance of chromosomes 5)
- TOP1 (DNA topoisomerase I)
- TOP2A (DNA topoisomerase II alpha)
- TOP3A (DNA topoisomerase III alpha)
- WRN (WRN RecQ like helicase)
